Gene set: hatching gland cell
Species: Danio rerio
Database: FishEnrichr library Anatomy GeneRIF Predicted zscore
Set type: genes predicted for the term from their co-expression with genes already linked to it

Genes (37):
gdnfa, chrd, sulf1, gsc, foxa3, hoxb1a, foxa2, wnt5b, snai1b, smo, crabp2b, pax3b, ift172, otx2a, lama1, foxc1a, scgn, fgf3, pdx1, foxj1a, sema3d, slc2a2, tfap2c, ahi1, pitx3,
cdx4, met, cdkl1, alcamb, hes3, prrx1b, selenon, dlx3b, lamb1a, gli2a, pdgfra, wnt8-2
